# GZF1 (GDNF inducible zinc finger protein 1)

Organism: Homo sapiens
Source: ChEA3 tissue library, heart
Content: genes co-expressed with the factor in samples of this tissue

Co-expressed genes (300):
FBXO3, PPP2R5C, FASTKD2, CUL4A, TCAIM, OPA1, TOMM70, DPP8, MED21, KIFBP, ARL14EP, FBXL3, PEX13, USP46, KPNA4, TUBE1, AIG1, RCOR3, SLAIN2, PLEKHF2, KLHL7, KCTD9, RBM18, FBXW7, RCHY1,
SLC25A46, MMGT1, ATAD1, ABCD3, ERGIC2, AFG1L, ZNF181, FAABTP, FBXL17, TAPT1, MRPS30, RMDN1, TMEM67, QRSL1, MMUT, NDUFS1, KLHDC10, PABIR1, MTMR9, LYRM2, TRAPPC6B, MRPS35, MRPL50, LMBRD1, RIC8B,
APPL1, CHIC1, CCSER2, PDSS2, ATG14, PHF10, SFMBT1, VPS36, CPNE3, PCGF5, OSBPL1A, STAM2, MFN1, LYRM1, SLC25A40, COG5, TSPAN12, PPP1R3D, ZMYND11, FASTKD1, ISCA1, HSPA9, EIF2A, ZNF41, GPR155,
PTCD2, TIMM21, FASTKD5, MTMR10, NNT, GSAP, NDUFAF6, PCCA, LYRM7, IBTK, RAB9B, DDX59, APOOL, ABHD10, DENND1B, RRAGD, ZFP91, KATNAL1, RABL3, RASSF3, SLC30A9, PRMT3, TMX4, DDHD2, UBR3,
SGCB, ARMC1, BIVM, TMEM170B, VAPA, UFL1, YAF2, VLDLR, NR3C2, ATE1, SOS2, SESN1, SPIRE1, DCTN4, CLPX, VEZF1, FAM76A, SYNJ1, POLR2M, OXR1, NAA30, TPMT, ZYG11B, NAPG, TRMT13,
PRELID3B, NDUFAF4, SUCLG2, VDAC1, VWA8, LYSMD3, RHOQ, NHLRC2, USP16, GNPDA2, FAM120A, ARL8B, CCDC91, HOMER1, TRUB1, HIGD1A, PRKAR1A, ZDHHC17, NKIRAS1, RNF19A, REEP5, COQ2, ADAM23, TAF9B, ARL15,
TM2D1, SNX1, UPRT, NIPSNAP2, CEP20, PTER, DLAT, CAV2, NMD3, NDUFAF5, DPY19L2, PPP2R3A, PDLIM5, MTRF1, PCYT1A, IFIT5, NDUFB5, PLD1, ZNF542P, ZC3H12C, MSRB3, C9orf72, EPM2A, DCTN6, NADK2,
TEFM, CLDND1, RAVER2, SNRNP48, CD58, SETDB2, PLPBP, DYRK1A, LIAS, EXOC6B, TENT5A, COMMD10, PRKAA2, FPGT, IKZF5, PPP1CB, CASQ2, TSPYL1, WDR37, PIP5K1B, MTMR6, SAR1B, PAIP2B, AKAP19, ARMC2,
PTGR3, CHCHD3, DNAJC21, STX7, CBR4, RAD1, STXBP3, GUF1, PRDX3, TMLHE, DLD, MICU3, TENT2, KIF5B, PJA2, GCFC2, B3GLCT, KBTBD2, HIBADH, RNF11, FOXJ3, ACADSB, B3GALNT1, EXOG, USP38,
CLDN12, CIPC, ITCH, FCHO2, DDX1, PPP2CA, PPP2R5A, PLCL1, ARL5A, MICU2, UBR7, MRPS27, BBS2, FEM1C, EPC2, BICRAL, PRXL2C, LAMTOR3, ALKBH1, EPM2AIP1, KPNA3, YIPF6, DHX32, MOCS2, PIK3CA,
TM2D3, MSANTD4, TRIM69, IDH3A, RNF180, PNPLA8, ZNF25, TXNDC15, AS3MT, COPS4, STRADB, DNAAF9, ZMYM6, LDAF1, NDUFA5, GNPAT, RNF146, KANK1, AK3, COX15, TMEM242, ATPAF1, COPS5, AP5M1, ARHGAP12,
EIF4E3, MDFIC, TARS3, SUPT7L, RANBP6, GFM2, HCCS, PTGR2, TRAK1, ZNF684, UBE4A, SRRD, CNBP, TSEN15, ARFGEF2, PCMTD2, TIMMDC1, MFF, HSD17B4, MTRES1, C5orf15, MYOZ2, CAPN7, NDUFAF7, ZNF577
